# oxidoreductase activity, acting on the aldehyde or oxo group of donors, disulfide as acceptor

Organism: Schizosaccharomyces pombe
Source: Gene Ontology annotations
Aspect: molecular function
Evidence codes: IEA electronic annotation

Catalysis of an oxidation-reduction (redox) reaction in which an aldehyde or ketone (oxo) group acts as a hydrogen or electron donor and reduces a disulfide.

Genes annotated directly (2):
- kgd1 (alpha-ketoglutarate dehydrogenase): enables, IEA
- pda1 (pyruvate dehydrogenase e1 component alpha subunit Pda1): enables, IEA

Further genes annotated to more specific terms (1):
pdb1

Identifier: GO:0016624
Synonyms: oxidoreductase activity, acting on the aldehyde or oxo group of donors, disulphide as acceptor
Parent terms: is a oxidoreductase activity, acting on the aldehyde or oxo group of donors
Child terms with annotated genes: oxoglutarate dehydrogenase (succinyl-transferring) activity (1); pyruvate dehydrogenase (acetyl-transferring) activity (2)
